Organism: Homo sapiens
Source: ChEA3 tissue library, hematopoietic
Content: genes co-expressed with the factor in samples of this tissue

Co-expressed genes (300):
PLPPR1, AC009237.2, MYL1, PIP, ANKRD30A, RP11-132A1.6, SIX6, POU2AF2, ATP8A2P1, TMEFF2, MYBPC1, PRELID3BP8, SLC2A12, NF1P11, RP11-324E6.4, SEMA3D, LIFR, SLC26A4, CRX, MOGAT2, RP11-480G3.1, CTD-2509G16.3, OR5B17, NF1P7, EHF,
RP11-420K14.9, IFNA6, RP1-276J11.3, RP5-1033H2.1, AC079448.1, AC010141.1, NDUFB2P1, TSPY1, IFNA12P, RP11-21C4.5, YAP1P2, RP11-96J19.4, OR1M4P, TMCC1P1, UTP25, RP11-13A1.2, MED28P4, RP3-400B16.2, SLC17A3, PRRG1, RP11-234B24.5, AC073109.2, IFNA8, RP11-126F18.2, KRT39,
OBSCN, TRAV1-2, CTB-60E11.11, SERPINA3, ZFP64P1, SLITRK3, NF1P4, RP11-651K21.1, OR51C1, RPL6P9, FGF11, RP11-226P1.1, CTIF, RPS17P8, CLDN8, PIWIL1, RP11-690I21.3, NECTIN3, TSPAN1, AC009541.1, THAP12P9, RP11-609L23.2, CTB-134H23.3, OR13C9, HOXC12,
RP11-114M5.3, OR4G3P, MB, C20orf202, TMEM161BP1, RP11-487E1.2, RP11-235G24.2, VN1R64P, OLIG3, STX19, MTND5P16, KLK4, IL20RA, RP11-410C4.1, RP11-60C6.6, LSM3P2, RP11-93L14.1, OR5C1, RP11-613F22.7, GOT1L1, RP11-588D3.1, ALDH3B2, MXRA5Y, EPHA6, RP11-292K15.2,
RP11-492C2.1, RPL17P45, ATG4D, OR4G4P, MTHFS, AC018892.3, PNCK, AZGP1, BICDL1, HORMAD2, GS1-304P7.2, STEAP4, ZFYVE26, GJB1, MUC7, DHH, TRAJ23, PNRC1, TRAV9-2, TSPY4, FAM124A, FAM197Y4, AC111200.2, MRPS18BP1, SLC9A3P3,
RP11-744O11.2, AIG1P1, DTWD1, MTND1P16, AC004813.1, FCHO1, MYO3B, GRAMD1A, BAG2, TMC1, AR, SOWAHA, HSPA8P16, RP11-397G17.1, GAS2L3, CTD-2557P19.4, RPS28P1, CTD-3107M8.1, NIBAN1, CPNE4, SLC39A6, HSD3BP1, MAOA, SLC4A4, SH2D3C,
TENM1, POM121L4P, GS1-304P7.1, VN1R53P, FTH1P26, TTC6, KRT32, ABCA2, TNFRSF9, MTND3P7, CCDC57, RP11-726G23.12, ZC3H11D, RP11-60C6.5, NANOG, HAUS1P3, PCDHA13, MED15P6, CARD18, STEAP1, DPP4, NPNT, TTC1, RNF148, MTND4LP20,
RP13-77O11.12, ACTRT2, VN1R28P, KRTAP10-13P, AC093084.1, OR8D2, IGLJ5, POTEF, LARP7P4, RP11-402P6.9, OR5BN2P, RP11-448K10.1, RP11-366M4.18, RP11-338O1.3, RP11-753C18.8, GGTLC5P, CYP4Z2P, ARHGEF33, GRIK2, RP11-1J11.1, KLK8, SLC9A2, CCDC110, TENT5D, SIX1,
FOXA1, DLGAP2, RP11-807E13.2, AP001425.14, CTB-95D12.1, HOXD11, RP11-402P6.15, RP11-710E1.1, DEFA7P, LINC02914, STEAP2, RASGRP4, SLC45A2, RP11-175I17.6, C1QL2, RP11-10O17.1, POU5F1P7, RBMXP4, EEF1DP8, AP3B2, NDUFB9P1, MTATP6P22, ITPRID1, MTND1P23, RBMXP2,
RP11-536C10.26, ELOVL2, GTF2A1L, CDADC1, SLC9A4, DPY30, SYT6, EPHX4, TMPRSS15, CAPN12, UACA, KRTAP21-2, QTRT1, ZNF705D, DNASE2B, NAALADL2, RARB, RNF133, RP11-41L14.1, RBM22P13, CEP112, TRAV36DV7, CCDC140, SLC6A14, MAP3K13,
ARHGEF12, RP11-124D2.7, PRAMEF31P, RP11-511B7.1, RHO, PRSS48, HYKK, NEBL, ZNF736P2Y, RP11-311B14.1, SPTLC3, RP11-123J14.1, COL10A1, RBM47, RP11-386M24.5, SMARCA1, CEACAM16, RANBP3L, RP11-268G12.2, EGFL8, OR52K2, ELOA3DP, RP13-643D4.1, RP11-372E1.7, RP11-718B12.1,
STIL, AC007204.3, OR9M1P, PDLIM5, PDLIM1P1, TSPY13P, RP11-294C11.11, BNIP3P9, RP11-408E5.4, SI, PPP3R2, MAL2, CTC-260E6.7, TAC1, KLK3, IRAK1BP1, ZNF705A, STIM1, KRT19P2, RP11-340C20.3, GRHL2, OR2Y1, OR8I2, PDX1, CDC27P1

Transcription factor: RFX6 (regulatory factor X6)
